CREB1 (cAMP responsive element binding protein 1) (part 5 of 5)
Homo sapiens, TFLink, small- and large-scale evidence

Targets, continued:
SPTLC2, SPTLC3, SPTSSA, SPTSSB, SPTY2D1, SPX, SPZ1, SQLE, SQOR, SQSTM1, SRA1, SRARP, SRBD1, SRC, SRCAP, SRCIN1, SRD5A1, SRD5A2, SRD5A3, SREBF1, SREBF2, SREK1, SREK1IP1, SRF, SRFBP1,
SRGAP1, SRGAP2, SRGAP2C, SRGAP3, SRGN, SRI, SRM, SRMS, SRP14, SRP19, SRP54, SRP68, SRP72, SRP9, SRPK1, SRPK2, SRPRA, SRPRB, SRPX, SRPX2, SRR, SRRD, SRRM1, SRRM2, SRRM3,
SRRM4, SRRM5, SRRT, SRSF1, SRSF10, SRSF11, SRSF2, SRSF3, SRSF4, SRSF5, SRSF6, SRSF7, SRSF8, SRSF9, SRXN1, SS18, SS18L1, SS18L2, SSB, SSBP1, SSBP2, SSBP3, SSBP4, SSC4D, SSC5D,
SSH1, SSH2, SSH3, SSMEM1, SSNA1, SSPOP, SSR1, SSR2, SSR3, SSR4, SSRP1, SST, SSTR1, SSTR2, SSTR3, SSTR5, SSU72, SSUH2, SSX2IP, ST13, ST14, ST18, ST20, ST3GAL1, ST3GAL2,
ST3GAL3, ST3GAL4, ST3GAL5, ST3GAL6, ST6GAL1, ST6GAL2, ST6GALNAC1, ST6GALNAC2, ST6GALNAC3, ST6GALNAC4, ST6GALNAC5, ST6GALNAC6, ST7, ST7L, ST8SIA1, ST8SIA2, ST8SIA4, ST8SIA6, STAB2, STAC, STAC2, STAG1, STAG2, STAG3, STAM,
STAM2, STAMBP, STAP1, STAP2, STAR, STARD10, STARD13, STARD3, STARD3NL, STARD4, STARD5, STARD6, STARD7, STARD8, STARD9, STAT1, STAT2, STAT3, STAT4, STAT5A, STAT5B, STAT6, STAU1, STAU2, STBD1,
STC1, STC2, STEAP1, STEAP1B, STEAP2, STEAP3, STEAP4, STEEP1, STIL, STIM1, STIM2, STIMATE, STIMATE-MUSTN1, STING1, STIP1, STK10, STK11, STK11IP, STK16, STK17A, STK17B, STK24, STK25, STK26, STK3,
STK32A, STK32B, STK32C, STK33, STK35, STK36, STK38, STK38L, STK4, STK40, STKLD1, STMN1, STMN3, STMND1, STMP1, STN1, STOM, STOML1, STOML2, STON1, STON2, STOX1, STOX2, STPG1, STPG2,
STPG4, STRA6, STRADA, STRADB, STRAP, STRBP, STRC, STRIP1, STRIP2, STRN, STRN3, STRN4, STS, STT3A, STT3B, STUB1, STUM, STX10, STX11, STX12, STX16, STX16-NPEPL1, STX17, STX18, STX19,
STX1A, STX1B, STX2, STX3, STX4, STX5, STX6, STX7, STX8, STXBP1, STXBP2, STXBP3, STXBP4, STXBP5, STXBP5L, STXBP6, STYK1, STYX, STYXL1, SUB1, SUCLA2, SUCLG1, SUCLG2, SUCNR1, SUCO,
SUDS3, SUFU, SUGCT, SUGP1, SUGP2, SUGT1, SULF1, SULF2, SULT1A1, SULT1A2, SULT1C2, SULT1C3, SULT1C4, SULT1E1, SULT2A1, SULT2B1, SULT4A1, SULT6B1, SUMF1, SUMF2, SUMO1, SUMO2, SUMO3, SUN1, SUN2,
SUN3, SUN5, SUOX, SUPT16H, SUPT20H, SUPT3H, SUPT4H1, SUPT5H, SUPT6H, SUPT7L, SUPV3L1, SURF1, SURF2, SURF4, SURF6, SUSD1, SUSD2, SUSD3, SUSD4, SUSD5, SUSD6, SUV39H1, SUV39H2, SUZ12, SV2A,
SV2B, SV2C, SVBP, SVIL, SVIP, SVOP, SVOPL, SWAP70, SWI5, SWSAP1, SWT1, SYAP1, SYBU, SYCE1L, SYCE2, SYCE3, SYCP1, SYCP2, SYCP2L, SYCP3, SYDE1, SYDE2, SYF2, SYK, SYMPK,
SYN1, SYN2, SYN3, SYNC, SYNCRIP, SYNDIG1, SYNDIG1L, SYNE1, SYNE2, SYNE3, SYNE4, SYNGAP1, SYNGR1, SYNGR2, SYNGR3, SYNGR4, SYNJ1, SYNJ2, SYNJ2BP, SYNJ2BP-COX16, SYNM, SYNPO, SYNPO2, SYNPR, SYNRG,
SYP, SYPL1, SYPL2, SYS1, SYS1-DBNDD2, SYSRN, SYT1, SYT10, SYT11, SYT12, SYT13, SYT14, SYT17, SYT2, SYT3, SYT4, SYT5, SYT6, SYT7, SYT8, SYT9, SYTL1, SYTL2, SYTL3, SYTL4,
SYVN1, SZRD1, SZT2, TAAR5, TAAR6, TAB1, TAB2, TAB3, TAC1, TACC1, TACC2, TACC3, TACO1, TACR1, TACR2, TACR3, TACSTD2, TADA1, TADA2B, TADA3, TAF1, TAF10, TAF11, TAF12, TAF13,
TAF15, TAF1A, TAF1B, TAF1C, TAF1D, TAF1L, TAF2, TAF3, TAF4, TAF4B, TAF5, TAF5L, TAF6, TAF6L, TAF7, TAF8, TAF9, TAF9B, TAFA2, TAFA3, TAFA4, TAFA5, TAFAZZIN, TAGAP, TAGLN,
TAGLN2, TAGLN3, TAL1, TALDO1, TAMALIN, TAMM41, TANC1, TANC2, TANGO2, TANGO6, TANK, TAOK1, TAOK2, TAOK3, TAP1, TAP2, TAPBP, TAPBPL, TAPT1, TARBP1, TARBP2, TARDBP, TARS1, TARS2, TARS3,
TAS1R1, TAS1R3, TAS2R14, TAS2R19, TAS2R20, TASL, TASOR, TASOR2, TASP1, TAT, TATDN1, TATDN2, TATDN3, TAX1BP1, TAX1BP3, TBC1D1, TBC1D10A, TBC1D10B, TBC1D10C, TBC1D12, TBC1D13, TBC1D14, TBC1D15, TBC1D16, TBC1D17,
TBC1D19, TBC1D2, TBC1D20, TBC1D22A, TBC1D22B, TBC1D23, TBC1D24, TBC1D25, TBC1D28, TBC1D29P, TBC1D2B, TBC1D30, TBC1D31, TBC1D32, TBC1D4, TBC1D5, TBC1D7, TBC1D8, TBC1D8B, TBC1D9, TBC1D9B, TBCA, TBCB, TBCC, TBCCD1,
TBCD, TBCE, TBCEL, TBCK, TBK1, TBKBP1, TBL1X, TBL1XR1, TBL1Y, TBL2, TBL3, TBP, TBPL1, TBR1, TBX1, TBX10, TBX15, TBX18, TBX2, TBX20, TBX21, TBX3, TBX4, TBX6, TBXA2R,
TBXAS1, TBXT, TC2N, TCAF1, TCAF2C, TCAIM, TCAP, TCEA1, TCEA2, TCEA3, TCEAL1, TCEAL2, TCEAL3, TCEAL4, TCEAL7, TCEAL8, TCEAL9, TCEANC, TCEANC2, TCERG1, TCERG1L, TCF12, TCF19, TCF20, TCF21,
TCF24, TCF25, TCF3, TCF4, TCF7, TCF7L1, TCF7L2, TCFL5, TCHP, TCIM, TCIRG1, TCN2, TCOF1, TCP1, TCP11L1, TCP11L2, TCTA, TCTN1, TCTN2, TCTN3, TDG, TDH, TDP1, TDP2, TDRD10,
TDRD12, TDRD15, TDRD3, TDRD5, TDRD7, TDRKH, TDRP, TEAD1, TEAD2, TEAD3, TEAD4, TEC, TECPR1, TECPR2, TECR, TECTA, TECTB, TEDC1, TEDC2, TEF, TEFM, TEKT1, TEKT2, TEKT3, TEKT4,
TEKT5, TEKTIP1, TEKTL1, TELO2, TEN1, TENM2, TENM3, TENM4, TENT2, TENT4A, TENT4B, TENT5A, TENT5B, TENT5C, TENT5D, TEP1, TEPSIN, TERB1, TERF1, TERF2, TERF2IP, TERT, TES, TESC, TESK1,
TESK2, TESMIN, TESPA1, TET1, TET2, TET3, TEX10, TEX11, TEX12, TEX14, TEX15, TEX19, TEX2, TEX22, TEX26, TEX261, TEX264, TEX29, TEX30, TEX36, TEX38, TEX44, TEX48, TEX50, TEX51,
TEX52, TEX53, TEX54, TEX55, TEX56P, TEX9, TF, TFAM, TFAP2A, TFAP2C, TFAP2E, TFAP4, TFB1M, TFB2M, TFCP2, TFCP2L1, TFDP1, TFDP2, TFE3, TFEB, TFF1, TFF2, TFF3, TFG, TFIP11,
TFPI, TFPI2, TFPT, TFR2, TFRC, TG, TGDS, TGFA, TGFB1, TGFB1I1, TGFB2, TGFB3, TGFBI, TGFBR1, TGFBR2, TGFBR3, TGFBR3L, TGFBRAP1, TGIF1, TGIF2, TGIF2-RAB5IF, TGIF2LX, TGIF2LY, TGM1, TGM2,
TGM5, TGM7, TGOLN2, TGS1, TH, THADA, THAP1, THAP10, THAP11, THAP12, THAP2, THAP3, THAP4, THAP5, THAP6, THAP7, THAP8, THAP9, THBD, THBS1, THBS2, THBS3, THBS4, THEM4, THEM5,
THEM6, THEMIS, THEMIS2, THG1L, THNSL1, THNSL2, THOC1, THOC2, THOC3, THOC5, THOC6, THOC7, THOP1, THPO, THRA, THRAP3, THRB, THSD1, THSD4, THSD7A, THSD7B, THSD8, THTPA, THUMPD1, THUMPD2,
THUMPD3, THYN1, TIA1, TIAL1, TIAM1, TIAM2, TICAM1, TICAM2, TICRR, TIE1, TIFA, TIGAR, TIGD1, TIGD2, TIGD3, TIGD4, TIGD5, TIGD6, TIGD7, TIGIT, TIMCC, TIMELESS, TIMM10, TIMM10B, TIMM13,
TIMM17A, TIMM17B, TIMM21, TIMM22, TIMM23, TIMM23B, TIMM29, TIMM44, TIMM50, TIMM8A, TIMM8B, TIMM9, TIMMDC1, TIMP1, TIMP2, TIMP3, TIMP4, TINAG, TINAGL1, TINCR, TINF2, TIPARP, TIPE1, TIPE2, TIPE3,
TIPIN, TIPRL, TIRAP, TJAP1, TJP1, TJP2, TJP3, TK1, TK2, TKFC, TKT, TLCD1, TLCD2, TLCD3A, TLCD3B, TLCD4, TLCD4-RWDD3, TLCD5, TLDC2, TLE1, TLE2, TLE3, TLE4, TLE5, TLE6,
TLK1, TLK2, TLL1, TLL2, TLN1, TLN2, TLNRD1, TLR1, TLR10, TLR3, TLR4, TLR5, TLR6, TLR9, TLX2, TLX3, TM2D1, TM2D2, TM2D3, TM4SF1, TM4SF19, TM4SF4, TM4SF5, TM6SF1, TM6SF2,
TM7SF2, TM7SF3, TM9SF1, TM9SF2, TM9SF3, TM9SF4, TMA16, TMA7, TMBIM1, TMBIM4, TMBIM6, TMC1, TMC3, TMC4, TMC5, TMC6, TMC7, TMC8, TMCC1, TMCC2, TMCC3, TMCO1, TMCO2, TMCO4, TMCO6,
TMED1, TMED10, TMED2, TMED3, TMED4, TMED5, TMED6, TMED7, TMED8, TMED9, TMEFF1, TMEFF2, TMEM100, TMEM101, TMEM102, TMEM105, TMEM106A, TMEM106B, TMEM106C, TMEM107, TMEM108, TMEM109, TMEM11, TMEM114, TMEM115,
TMEM116, TMEM117, TMEM120A, TMEM120B, TMEM121, TMEM121B, TMEM123, TMEM125, TMEM126A, TMEM126B, TMEM127, TMEM128, TMEM129, TMEM130, TMEM131, TMEM131L, TMEM132A, TMEM132B, TMEM132C, TMEM132D, TMEM132E, TMEM134, TMEM135, TMEM138, TMEM139,
TMEM140, TMEM141, TMEM143, TMEM144, TMEM145, TMEM147, TMEM14A, TMEM14B, TMEM14C, TMEM150A, TMEM150B, TMEM150C, TMEM154, TMEM156, TMEM158, TMEM160, TMEM161A, TMEM161B, TMEM163, TMEM164, TMEM165, TMEM167A, TMEM167B, TMEM168, TMEM169,
TMEM17, TMEM170A, TMEM170B, TMEM171, TMEM174, TMEM175, TMEM176A, TMEM176B, TMEM177, TMEM178A, TMEM178B, TMEM179, TMEM179B, TMEM18, TMEM181, TMEM182, TMEM183A, TMEM184A, TMEM184B, TMEM184C, TMEM185A, TMEM185B, TMEM186, TMEM187, TMEM190,
TMEM191B, TMEM191C, TMEM192, TMEM196, TMEM198, TMEM200A, TMEM200B, TMEM200C, TMEM201, TMEM203, TMEM204, TMEM205, TMEM208, TMEM209, TMEM210, TMEM212, TMEM213, TMEM214, TMEM215, TMEM216, TMEM217, TMEM218, TMEM219, TMEM220, TMEM221,
TMEM222, TMEM223, TMEM229A, TMEM229B, TMEM230, TMEM231, TMEM232, TMEM234, TMEM237, TMEM238, TMEM238L, TMEM240, TMEM242, TMEM243, TMEM245, TMEM247, TMEM248, TMEM25, TMEM250, TMEM253, TMEM254, TMEM255A, TMEM255B, TMEM256, TMEM256-PLSCR3,
TMEM258, TMEM259, TMEM260, TMEM263, TMEM265, TMEM266, TMEM267, TMEM268, TMEM271, TMEM272, TMEM273, TMEM275, TMEM278, TMEM33, TMEM35B, TMEM37, TMEM38A, TMEM38B, TMEM39A, TMEM39B, TMEM40, TMEM41A, TMEM41B, TMEM42, TMEM43,
TMEM44, TMEM45A, TMEM45B, TMEM47, TMEM50A, TMEM50B, TMEM51, TMEM52, TMEM52B, TMEM53, TMEM54, TMEM59, TMEM59L, TMEM60, TMEM61, TMEM62, TMEM63A, TMEM63B, TMEM63C, TMEM64, TMEM65, TMEM67, TMEM68, TMEM69, TMEM70,
TMEM71, TMEM72, TMEM74, TMEM74B, TMEM78, TMEM79, TMEM80, TMEM82, TMEM86A, TMEM86B, TMEM87A, TMEM87B, TMEM89, TMEM8B, TMEM9, TMEM91, TMEM92, TMEM94, TMEM95, TMEM97, TMEM98, TMEM9B, TMF1, TMIE, TMIGD2,
TMIGD3, TMLHE, TMOD1, TMOD2, TMOD3, TMOD4, TMPO, TMPPE, TMPRSS11B, TMPRSS11D, TMPRSS11E, TMPRSS11F, TMPRSS12, TMPRSS13, TMPRSS2, TMPRSS3, TMPRSS4, TMPRSS5, TMPRSS6, TMPRSS7, TMPRSS9, TMSB10, TMSB15A, TMSB15B, TMSB4X,
TMSB4Y, TMT1A, TMT1B, TMTC1, TMTC2, TMTC3, TMTC4, TMUB1, TMUB2, TMX1, TMX2, TMX3, TMX4, TNC, TNF, TNFAIP1, TNFAIP2, TNFAIP3, TNFAIP6, TNFAIP8, TNFRSF10A, TNFRSF10B, TNFRSF10C, TNFRSF10D, TNFRSF11A,
TNFRSF11B, TNFRSF12A, TNFRSF13B, TNFRSF13C, TNFRSF14, TNFRSF17, TNFRSF19, TNFRSF1A, TNFRSF1B, TNFRSF21, TNFRSF25, TNFRSF6B, TNFRSF8, TNFRSF9, TNFSF10, TNFSF12, TNFSF13, TNFSF13B, TNFSF14, TNFSF18, TNFSF4, TNFSF8, TNFSF9, TNIK, TNIP1,
TNIP2, TNIP3, TNK1, TNK2, TNKS, TNKS2, TNNC1, TNNC2, TNNI2, TNNI3, TNNI3K, TNNT1, TNNT2, TNNT3, TNPO1, TNPO2, TNPO3, TNRC18, TNRC6A, TNRC6B, TNRC6C, TNS1, TNS2, TNS3, TNS4,
TNXB, TOB1, TOB2, TOE1, TOGARAM1, TOGARAM2, TOLLIP, TOM1, TOM1L1, TOM1L2, TOMM20, TOMM20L, TOMM22, TOMM34, TOMM40, TOMM40L, TOMM5, TOMM6, TOMM7, TOMM70, TONSL, TOP1, TOP1MT, TOP2A, TOP2B,
TOP3A, TOP3B, TOP6BL, TOPBP1, TOPORS, TOR1A, TOR1AIP1, TOR1AIP2, TOR1B, TOR2A, TOR3A, TOR4A, TOX, TOX2, TOX3, TOX4, TP53, TP53AIP1, TP53BP1, TP53BP2, TP53I11, TP53I13, TP53I3, TP53INP1, TP53INP2,
TP53RK, TP53TG5, TP63, TP73, TPBG, TPBGL, TPCN1, TPCN2, TPD52, TPD52L1, TPD52L2, TPGS1, TPGS2, TPH1, TPH2, TPI1, TPK1, TPM1, TPM2, TPM3, TPM4, TPMT, TPO, TPP1, TPP2,
TPPP, TPPP2, TPPP3, TPR, TPRA1, TPRG1, TPRG1L, TPRKB, TPRN, TPRX1, TPST1, TPST2, TPT1, TPX2, TRA2A, TRA2B, TRABD, TRABD2A, TRABD2B, TRAC, TRADD, TRAF1, TRAF2, TRAF3, TRAF3IP2,
TRAF3IP3, TRAF4, TRAF5, TRAF6, TRAF7, TRAFD1, TRAIP, TRAJ10, TRAJ11, TRAJ12, TRAJ18, TRAJ19, TRAJ21, TRAJ22, TRAJ25, TRAJ26, TRAJ29, TRAJ30, TRAJ31, TRAJ32, TRAJ33, TRAJ34, TRAJ35, TRAJ37, TRAJ38,
TRAJ41, TRAJ43, TRAJ44, TRAJ45, TRAJ46, TRAJ47, TRAJ48, TRAJ49, TRAJ52, TRAJ53, TRAJ54, TRAJ6, TRAJ7, TRAJ9, TRAK1, TRAK2, TRAM1, TRAM1L1, TRAM2, TRANK1, TRAP1, TRAPPC1, TRAPPC10, TRAPPC11, TRAPPC12,
TRAPPC13, TRAPPC14, TRAPPC2, TRAPPC2B, TRAPPC2L, TRAPPC3, TRAPPC4, TRAPPC5, TRAPPC6A, TRAPPC6B, TRAPPC8, TRAPPC9, TRAV1-2, TRAV10, TRAV12-1, TRAV12-2, TRAV13-1, TRAV13-2, TRAV16, TRAV17, TRAV18, TRAV2, TRAV20, TRAV23DV6, TRAV25,
TRAV26-2, TRAV3, TRAV39, TRAV4, TRAV40, TRAV41, TRAV5, TRAV6, TRAV7, TRAV8-1, TRAV8-2, TRAV8-3, TRAV8-4, TRAV8-6, TRAV8-7, TRAV9-2, TRBC2, TRBJ1-1, TRBJ1-2, TRBJ1-3, TRBJ2-1, TRBJ2-2, TRBJ2-2P, TRBJ2-3, TRBJ2-4,
TRBJ2-5, TRBJ2-6, TRBJ2-7, TRBV10-2, TRBV13, TRBV14, TRBV16, TRBV2, TRBV20-1, TRBV20OR9-2, TRBV23-1, TRBV28, TRBV29-1, TRBV30, TRBV5-1, TRBV6-5, TRBV7-1, TRBV7-2, TRBV7-3, TRBV7-4, TRBV7-6, TRBV7-9, TRBV9, TRDJ1, TRDJ3,
TRDMT1, TRDV2, TRDV3, TREH, TREM1, TREML1, TREML2, TRERF1, TREX1, TREX2, TRGJ1, TRGJP, TRGV1, TRGV11, TRGV2, TRGV4, TRGV8, TRGV9, TRH, TRHDE, TRIAP1, TRIB1, TRIB2, TRIB3, TRIL,
TRIM11, TRIM13, TRIM14, TRIM15, TRIM16, TRIM16L, TRIM17, TRIM2, TRIM21, TRIM22, TRIM23, TRIM24, TRIM25, TRIM26, TRIM27, TRIM28, TRIM29, TRIM3, TRIM31, TRIM32, TRIM33, TRIM34, TRIM35, TRIM36, TRIM37,
TRIM38, TRIM39, TRIM4, TRIM40, TRIM41, TRIM44, TRIM45, TRIM46, TRIM47, TRIM5, TRIM50, TRIM52, TRIM54, TRIM55, TRIM56, TRIM58, TRIM59, TRIM6, TRIM6-TRIM34, TRIM61, TRIM62, TRIM65, TRIM66, TRIM67, TRIM68,
TRIM69, TRIM7, TRIM71, TRIM74, TRIM75, TRIM8, TRIM9, TRIML2, TRIO, TRIOBP, TRIP10, TRIP11, TRIP12, TRIP13, TRIP4, TRIP6, TRIQK, TRIR, TRIT1, TRMO, TRMT1, TRMT10A, TRMT10B, TRMT10C, TRMT11,
TRMT112, TRMT13, TRMT1L, TRMT2A, TRMT2B, TRMT44, TRMT5, TRMT6, TRMT61A, TRMT61B, TRMT9B, TRMU, TRNAU1AP, TRNP1, TRNT1, TROAP, TRPA1, TRPC1, TRPC3, TRPC4, TRPC4AP, TRPC7, TRPM1, TRPM2, TRPM3,
TRPM4, TRPM6, TRPM7, TRPM8, TRPS1, TRPT1, TRPV2, TRPV3, TRPV4, TRPV6, TRRAP, TRUB1, TRUB2, TSACC, TSC1, TSC2, TSC22D1, TSC22D2, TSC22D3, TSC22D4, TSEN15, TSEN2, TSEN34, TSEN54, TSFM,
TSG101, TSGA10, TSHR, TSHZ1, TSHZ2, TSHZ3, TSKU, TSLIG1, TSLIG2, TSLIG3A, TSLIG3B, TSLIG3C, TSLP, TSN, TSNARE1, TSNAX, TSNAX-DISC1, TSNAXIP1, TSPAN1, TSPAN10, TSPAN12, TSPAN13, TSPAN14, TSPAN15, TSPAN16,
TSPAN17, TSPAN18, TSPAN19, TSPAN2, TSPAN3, TSPAN31, TSPAN33, TSPAN4, TSPAN5, TSPAN6, TSPAN7, TSPAN8, TSPAN9, TSPEAR, TSPO, TSPO2, TSPOAP1, TSPYL1, TSPYL2, TSPYL4, TSPYL5, TSPYL6, TSR1, TSR2, TSR3,
TSSC4, TSSK3, TSSK6, TST, TSTD1, TSTD2, TSTD3P, TTBK1, TTBK2, TTC1, TTC12, TTC13, TTC14, TTC16, TTC17, TTC19, TTC21A, TTC21B, TTC22, TTC23, TTC23L, TTC24, TTC27, TTC28, TTC29,
TTC3, TTC31, TTC32, TTC33, TTC34, TTC36, TTC38, TTC39A, TTC39B, TTC39C, TTC4, TTC5, TTC6, TTC7A, TTC7B, TTC8, TTC9, TTC9B, TTC9C, TTF1, TTF2, TTI1, TTI2, TTK, TTL,
TTLL1, TTLL10, TTLL11, TTLL12, TTLL13, TTLL2, TTLL3, TTLL4, TTLL5, TTLL6, TTLL7, TTLL9, TTPA, TTPAL, TTR, TTYH1, TTYH2, TTYH3, TUB, TUBA1A, TUBA1B, TUBA1C, TUBA4A, TUBA4B, TUBA8,
TUBAL3, TUBB, TUBB2A, TUBB2B, TUBB3, TUBB4A, TUBB4B, TUBB6, TUBB8, TUBD1, TUBE1, TUBG1, TUBG2, TUBGCP2, TUBGCP3, TUBGCP4, TUBGCP5, TUBGCP6, TUFM, TUFT1, TULP2, TULP3, TULP4, TUNAR, TUSC1,
TUSC2, TUSC3, TUT1, TUT4, TUT7, TVP23A, TVP23B, TVP23C, TWF1, TWF2, TWIST1, TWIST2, TWNK, TWSG1, TXK, TXLNA, TXLNB, TXLNG, TXN, TXN2, TXNDC11, TXNDC12, TXNDC15, TXNDC16, TXNDC17,
TXNDC2, TXNDC5, TXNDC8, TXNDC9, TXNIP, TXNL1, TXNL4A, TXNL4B, TXNRD1, TXNRD2, TXNRD3, TYK2, TYMP, TYMS, TYRO3, TYROBP, TYRP1, TYSND1, TYW1, TYW1B, TYW2, TYW3, TYW5, TZMP1, U2AF1,
U2AF1L4, U2AF2, U2SURP, UACA, UAP1, UAP1L1, UBA1, UBA2, UBA3, UBA5, UBA52, UBA6, UBA7, UBAC1, UBAC2, UBALD1, UBALD2, UBAP1, UBAP1L, UBAP2, UBAP2L, UBASH3B, UBB, UBC, UBD,
UBE2A, UBE2B, UBE2C, UBE2D1, UBE2D2, UBE2D3, UBE2D4, UBE2E1, UBE2E2, UBE2E3, UBE2F, UBE2F-SCLY, UBE2G1, UBE2G2, UBE2H, UBE2I, UBE2J1, UBE2J2, UBE2K, UBE2L3, UBE2L5, UBE2L6, UBE2M, UBE2N, UBE2O,
UBE2Q1, UBE2Q2, UBE2Q2P16, UBE2QL1, UBE2R2, UBE2S, UBE2T, UBE2V1, UBE2V2, UBE2W, UBE2Z, UBE3A, UBE3B, UBE3C, UBE3D, UBE4A, UBE4B, UBFD1, UBIAD1, UBL3, UBL4A, UBL5, UBL7, UBLCP1, UBN1,
UBN2, UBOX5, UBP1, UBQLN1, UBQLN2, UBQLN3, UBQLN4, UBR1, UBR2, UBR3, UBR4, UBR5, UBR7, UBTD1, UBTD2, UBTF, UBXN1, UBXN10, UBXN11, UBXN2A, UBXN2B, UBXN4, UBXN6, UBXN7, UBXN8,
UCHL1, UCHL3, UCHL5, UCK1, UCK2, UCKL1, UCN, UCN2, UCP1, UCP2, UEVLD, UFC1, UFD1, UFL1, UFM1, UFSP1, UFSP2, UGCG, UGDH, UGGT1, UGGT2, UGP2, UGT1A5, UGT1A6, UGT1A9,
UGT2A3, UGT2B10, UGT2B11, UGT2B15, UGT2B28, UGT2B4, UGT2B7, UGT3A1, UGT8, UHMK1, UHRF1, UHRF2, UIMC1, ULBP1, ULBP2, ULBP3, ULK1, ULK2, ULK3, ULK4, UMAD1, UMODL1, UMPS, UNC119, UNC119B,
UNC13A, UNC13B, UNC13C, UNC13D, UNC45A, UNC50, UNC5A, UNC5B, UNC5C, UNC5CL, UNC5D, UNC79, UNC80, UNC93A, UNC93B1, UNCX, UNG, UNK, UNKL, UPB1, UPF1, UPF2, UPF3A, UPF3B, UPK1B,
UPK2, UPK3A, UPK3B, UPK3BL1, UPP1, UPP2, UPRT, UQCC1, UQCC2, UQCC3, UQCC4, UQCC5, UQCC6, UQCR10, UQCR11, UQCRB, UQCRC1, UQCRC2, UQCRFS1, UQCRH, UQCRQ, URB1, URB2, URGCP, URGCP-MRPS24,
URI1, URM1, UROC1, UROD, UROS, USB1, USE1, USF1, USF2, USF3, USH1C, USH1G, USHBP1, USO1, USP1, USP10, USP11, USP12, USP13, USP14, USP15, USP16, USP17L18, USP17L23, USP17L24,
USP18, USP19, USP2, USP20, USP21, USP22, USP24, USP25, USP27X, USP28, USP3, USP30, USP31, USP32, USP33, USP34, USP35, USP36, USP37, USP38, USP39, USP4, USP40, USP42, USP43,
USP44, USP45, USP46, USP47, USP48, USP49, USP5, USP50, USP51, USP53, USP54, USP6, USP6NL, USP7, USP8, USP9X, USPL1, UST, UTP11, UTP14A, UTP15, UTP18, UTP20, UTP23, UTP25,
UTP3, UTP4, UTP6, UTRN, UTS2B, UTY, UVRAG, UVSSA, UXS1, UXT, VAC14, VAMP1, VAMP2, VAMP3, VAMP4, VAMP5, VAMP7, VAMP8, VANGL1, VANGL2, VAPA, VAPB, VARS1, VARS2, VASH1,
VASH2, VASN, VASP, VAT1, VAT1L, VAV1, VAV2, VAV3, VAX1, VAX2, VBP1, VCAM1, VCAN, VCF1, VCF2, VCL, VCP, VCPIP1, VCPKMT, VDAC1, VDAC2, VDAC3, VDR, VEGFA, VEGFB,
VEGFC, VENTX, VEPH1, VEZF1, VEZT, VGF, VGLL1, VGLL2, VGLL3, VGLL4, VHL, VIL1, VILL, VIM, VIP, VIPAS39, VIPR1, VIRMA, VIT, VKORC1, VKORC1L1, VLDLR, VMA12, VMA21, VMA22,
VMAC, VMO1, VMP1, VNN1, VNN2, VNN3P, VOPP1, VPS11, VPS13A, VPS13B, VPS13C, VPS13D, VPS16, VPS18, VPS25, VPS26A, VPS26B, VPS26C, VPS28, VPS29, VPS33A, VPS33B, VPS35, VPS35L, VPS36,
VPS37A, VPS37B, VPS37C, VPS37D, VPS39, VPS41, VPS45, VPS4A, VPS4B, VPS50, VPS51, VPS52, VPS53, VPS54, VPS72, VPS8, VPS9D1, VRK1, VRK2, VRK3, VRTN, VSIG1, VSIG10, VSIG10L, VSIG2,
VSIG8, VSIR, VSNL1, VSTM2A, VSTM2B, VSTM2L, VSTM4, VSTM5, VSX1, VTA1, VTCN1, VTI1A, VTI1B, VTN, VWA1, VWA2, VWA3A, VWA3B, VWA5A, VWA5B1, VWA5B2, VWA7, VWA8, VWC2, VWC2L,
VWCE, VWDE, VXN, WAC, WAPL, WARS1, WARS2, WAS, WASF1, WASF2, WASF3, WASHC2A, WASHC2C, WASHC3, WASHC4, WASHC5, WASL, WBP1, WBP11, WBP1L, WBP2, WBP2NL, WBP4, WDCP, WDFY1,
WDFY2, WDFY3, WDFY4, WDHD1, WDPCP, WDR1, WDR11, WDR12, WDR13, WDR17, WDR18, WDR19, WDR20, WDR24, WDR25, WDR26, WDR27, WDR3, WDR31, WDR33, WDR35, WDR36, WDR37, WDR38, WDR4,
WDR41, WDR43, WDR44, WDR45, WDR45B, WDR46, WDR47, WDR48, WDR49, WDR5, WDR53, WDR54, WDR55, WDR59, WDR5B, WDR6, WDR62, WDR7, WDR70, WDR72, WDR73, WDR74, WDR75, WDR76, WDR77,
WDR81, WDR82, WDR83, WDR83OS, WDR86, WDR87, WDR89, WDR90, WDR91, WDR93, WDR97, WDSUB1, WDTC1, WEE1, WFDC1, WFDC10A, WFDC10B, WFDC2, WFDC3, WFDC6, WFIKKN1, WFIKKN2, WFS1, WHAMM, WHR1,
WHRN, WIF1, WIPF1, WIPF2, WIPF3, WIPI1, WIPI2, WIZ, WLS, WNK1, WNK2, WNK3, WNK4, WNT1, WNT10A, WNT10B, WNT11, WNT16, WNT2, WNT2B, WNT3, WNT4, WNT5A, WNT5B, WNT7A,
WNT7B, WNT9A, WNT9B, WRAP53, WRAP73, WRN, WRNIP1, WSB1, WSB2, WSCD1, WSCD2, WT1, WTAP, WTIP, WWC1, WWC2, WWC3, WWOX, WWP1, WWP2, WWTR1, XAB2, XBP1, XDH, XIAP,
XK, XKR4, XKR5, XKR6, XKR7, XKR9, XKRX, XPA, XPC, XPNPEP1, XPNPEP2, XPNPEP3, XPO1, XPO4, XPO5, XPO6, XPO7, XPOT, XPR1, XRCC1, XRCC2, XRCC3, XRCC4, XRCC5, XRCC6,
XRN1, XRN2, XRRA1, XTBD1, XXYLT1, XYLB, XYLT1, XYLT2, YAE1, YAF2, YAP1, YARS1, YARS2, YBEY, YBX1, YBX2, YBX3, YDJC, YEATS2, YEATS4, YES1, YIF1A, YIF1B, YIPF1, YIPF2,
YIPF3, YIPF4, YIPF5, YIPF6, YIPF7, YJEFN3, YJU2, YJU2B, YKT6, YLPM1, YME1L1, YOD1, YPEL1, YPEL2, YPEL3, YPEL4, YPEL5, YRDC, YTHDC1, YTHDC2, YTHDF1, YTHDF2, YTHDF3, YWHAB, YWHAE,
YWHAG, YWHAH, YWHAQ, YWHAZ, YY1, YY1AP1, ZACN, ZAP70, ZAR1, ZAR1L, ZBBX, ZBED1, ZBED10P, ZBED11, ZBED3, ZBED4, ZBED5, ZBED6, ZBED8, ZBED8L, ZBP1, ZBTB1, ZBTB10, ZBTB11, ZBTB12,
ZBTB14, ZBTB16, ZBTB17, ZBTB18, ZBTB2, ZBTB20, ZBTB21, ZBTB22, ZBTB24, ZBTB25, ZBTB26, ZBTB3, ZBTB32, ZBTB33, ZBTB34, ZBTB35, ZBTB37, ZBTB38, ZBTB39, ZBTB4, ZBTB40, ZBTB41, ZBTB42, ZBTB43, ZBTB44,
ZBTB45, ZBTB46, ZBTB47, ZBTB48, ZBTB49, ZBTB5, ZBTB6, ZBTB7A, ZBTB7B, ZBTB7C, ZBTB8A, ZBTB8B, ZBTB9, ZC2HC1A, ZC2HC1B, ZC2HC1C, ZC3H10, ZC3H11A, ZC3H11D, ZC3H12A, ZC3H12C, ZC3H12D, ZC3H13, ZC3H14, ZC3H15,
ZC3H18, ZC3H3, ZC3H4, ZC3H6, ZC3H7A, ZC3H7B, ZC3H8, ZC3HAV1, ZC3HAV1L, ZC3HC1, ZC4H2, ZCCHC10, ZCCHC12, ZCCHC14, ZCCHC17, ZCCHC18, ZCCHC2, ZCCHC24, ZCCHC4, ZCCHC7, ZCCHC8, ZCCHC9, ZCRB1, ZCWPW1, ZCWPW2,
ZDBF2, ZDHHC1, ZDHHC11, ZDHHC11B, ZDHHC12, ZDHHC13, ZDHHC14, ZDHHC15, ZDHHC16, ZDHHC17, ZDHHC18, ZDHHC19, ZDHHC2, ZDHHC20, ZDHHC21, ZDHHC22, ZDHHC23, ZDHHC24, ZDHHC3, ZDHHC4, ZDHHC5, ZDHHC6, ZDHHC7, ZDHHC8, ZDHHC9,
ZEB1, ZEB2, ZER1, ZFAND1, ZFAND2A, ZFAND2B, ZFAND3, ZFAND4, ZFAND5, ZFAND6, ZFAT, ZFC3H1, ZFHX2, ZFHX3, ZFHX4, ZFP1, ZFP14, ZFP2, ZFP28, ZFP3, ZFP30, ZFP36, ZFP36L1, ZFP36L2, ZFP37,
ZFP41, ZFP42, ZFP57, ZFP62, ZFP64, ZFP69, ZFP69B, ZFP82, ZFP90, ZFP91, ZFP91-CNTF, ZFP92, ZFPL1, ZFPM1, ZFPM2, ZFR, ZFR2, ZFTA, ZFTRAF1, ZFX, ZFY, ZFYVE1, ZFYVE16, ZFYVE19, ZFYVE21,
ZFYVE26, ZFYVE27, ZFYVE28, ZFYVE9, ZG16, ZG16B, ZGLP1, ZGPAT, ZGRF1, ZHX1, ZHX1-C8orf76, ZHX2, ZHX3, ZIC1, ZIC2, ZIC3, ZIC4, ZIC5, ZIK1, ZIM2, ZKSCAN1, ZKSCAN2, ZKSCAN3, ZKSCAN4, ZKSCAN5,
ZKSCAN7, ZKSCAN8, ZMAT1, ZMAT2, ZMAT3, ZMAT4, ZMAT5, ZMIZ1, ZMIZ2, ZMPSTE24, ZMYM1, ZMYM2, ZMYM3, ZMYM4, ZMYM5, ZMYM6, ZMYND10, ZMYND11, ZMYND12, ZMYND15, ZMYND19, ZMYND8, ZNF10, ZNF100, ZNF101,
ZNF106, ZNF107, ZNF112, ZNF114, ZNF117, ZNF12, ZNF121, ZNF124, ZNF132, ZNF133, ZNF134, ZNF135, ZNF136, ZNF138, ZNF14, ZNF140, ZNF141, ZNF142, ZNF143, ZNF146, ZNF148, ZNF154, ZNF155, ZNF16, ZNF160,
ZNF165, ZNF169, ZNF17, ZNF174, ZNF175, ZNF177, ZNF18, ZNF180, ZNF181, ZNF182, ZNF184, ZNF185, ZNF189, ZNF19, ZNF195, ZNF197, ZNF2, ZNF20, ZNF200, ZNF202, ZNF205, ZNF207, ZNF208, ZNF211, ZNF212,
ZNF213, ZNF214, ZNF215, ZNF217, ZNF219, ZNF22, ZNF221, ZNF222, ZNF223, ZNF224, ZNF225, ZNF226, ZNF227, ZNF229, ZNF23, ZNF230, ZNF232, ZNF233, ZNF234, ZNF235, ZNF236, ZNF239, ZNF24, ZNF248, ZNF25,
ZNF250, ZNF251, ZNF253, ZNF254, ZNF256, ZNF257, ZNF26, ZNF260, ZNF263, ZNF264, ZNF266, ZNF267, ZNF268, ZNF273, ZNF274, ZNF275, ZNF276, ZNF277, ZNF28, ZNF280A, ZNF280B, ZNF280C, ZNF280D, ZNF281, ZNF282,
ZNF283, ZNF284, ZNF285, ZNF286A, ZNF286B, ZNF287, ZNF292, ZNF296, ZNF3, ZNF30, ZNF300, ZNF302, ZNF304, ZNF311, ZNF316, ZNF317, ZNF318, ZNF319, ZNF32, ZNF320, ZNF321P, ZNF322, ZNF324, ZNF324B, ZNF326,
ZNF329, ZNF331, ZNF333, ZNF334, ZNF335, ZNF337, ZNF33A, ZNF33B, ZNF34, ZNF341, ZNF343, ZNF345, ZNF346, ZNF347, ZNF35, ZNF350, ZNF354A, ZNF354B, ZNF354C, ZNF358, ZNF362, ZNF365, ZNF366, ZNF367, ZNF37A,
ZNF382, ZNF383, ZNF384, ZNF385A, ZNF385B, ZNF385C, ZNF385D, ZNF391, ZNF394, ZNF395, ZNF396, ZNF397, ZNF398, ZNF404, ZNF407, ZNF408, ZNF41, ZNF410, ZNF414, ZNF415, ZNF416, ZNF417, ZNF418, ZNF419, ZNF420,
ZNF423, ZNF425, ZNF426, ZNF428, ZNF429, ZNF43, ZNF430, ZNF431, ZNF432, ZNF433, ZNF436, ZNF438, ZNF439, ZNF44, ZNF440, ZNF441, ZNF442, ZNF443, ZNF444, ZNF445, ZNF446, ZNF449, ZNF45, ZNF451, ZNF454,
ZNF460, ZNF461, ZNF462, ZNF467, ZNF468, ZNF470, ZNF471, ZNF473, ZNF474, ZNF48, ZNF480, ZNF483, ZNF484, ZNF485, ZNF486, ZNF487, ZNF488, ZNF490, ZNF491, ZNF492, ZNF493, ZNF496, ZNF497, ZNF500, ZNF501,
ZNF502, ZNF503, ZNF506, ZNF507, ZNF510, ZNF511, ZNF511-PRAP1, ZNF512, ZNF512B, ZNF513, ZNF514, ZNF516, ZNF517, ZNF518A, ZNF518B, ZNF519, ZNF521, ZNF524, ZNF525, ZNF526, ZNF527, ZNF528, ZNF529, ZNF530, ZNF532,
ZNF536, ZNF540, ZNF541, ZNF543, ZNF544, ZNF546, ZNF547, ZNF548, ZNF549, ZNF550, ZNF551, ZNF552, ZNF554, ZNF555, ZNF556, ZNF557, ZNF558, ZNF559, ZNF560, ZNF561, ZNF562, ZNF563, ZNF564, ZNF565, ZNF566,
ZNF567, ZNF568, ZNF569, ZNF57, ZNF570, ZNF571, ZNF572, ZNF573, ZNF574, ZNF575, ZNF576, ZNF577, ZNF578, ZNF579, ZNF580, ZNF581, ZNF582, ZNF583, ZNF584, ZNF585A, ZNF585B, ZNF586, ZNF587, ZNF587B, ZNF589,
ZNF592, ZNF593, ZNF594, ZNF595, ZNF596, ZNF597, ZNF598, ZNF599, ZNF600, ZNF605, ZNF606, ZNF607, ZNF608, ZNF609, ZNF610, ZNF611, ZNF613, ZNF614, ZNF615, ZNF616, ZNF618, ZNF619, ZNF620, ZNF621, ZNF622,
ZNF623, ZNF624, ZNF625, ZNF625-ZNF20, ZNF626, ZNF627, ZNF628, ZNF629, ZNF630, ZNF638, ZNF639, ZNF641, ZNF644, ZNF646, ZNF648, ZNF649, ZNF652, ZNF653, ZNF654, ZNF655, ZNF658, ZNF66, ZNF660, ZNF664, ZNF665,
ZNF667, ZNF668, ZNF669, ZNF670, ZNF670-ZNF695, ZNF671, ZNF672, ZNF674, ZNF675, ZNF677, ZNF678, ZNF680, ZNF681, ZNF682, ZNF683, ZNF684, ZNF687, ZNF688, ZNF689, ZNF69, ZNF691, ZNF692, ZNF695, ZNF696, ZNF697,
ZNF699, ZNF7, ZNF70, ZNF700, ZNF701, ZNF703, ZNF704, ZNF705A, ZNF706, ZNF707, ZNF708, ZNF709, ZNF71, ZNF710, ZNF711, ZNF713, ZNF714, ZNF717, ZNF718, ZNF721, ZNF724, ZNF726, ZNF727, ZNF728, ZNF729,
ZNF730, ZNF732, ZNF736, ZNF737, ZNF738, ZNF74, ZNF740, ZNF746, ZNF747, ZNF749, ZNF750, ZNF75A, ZNF75D, ZNF76, ZNF761, ZNF763, ZNF764, ZNF765, ZNF766, ZNF768, ZNF77, ZNF770, ZNF771, ZNF772, ZNF773,
ZNF774, ZNF775, ZNF776, ZNF777, ZNF778, ZNF780A, ZNF780B, ZNF781, ZNF782, ZNF783, ZNF784, ZNF785, ZNF786, ZNF787, ZNF788P, ZNF789, ZNF79, ZNF790, ZNF791, ZNF792, ZNF793, ZNF799, ZNF8, ZNF800, ZNF804B,
ZNF805, ZNF808, ZNF81, ZNF813, ZNF814, ZNF816, ZNF821, ZNF823, ZNF827, ZNF829, ZNF83, ZNF830, ZNF835, ZNF836, ZNF837, ZNF839, ZNF84, ZNF841, ZNF843, ZNF844, ZNF845, ZNF846, ZNF85, ZNF850, ZNF852,
ZNF853, ZNF860, ZNF862, ZNF865, ZNF875, ZNF878, ZNF879, ZNF880, ZNF888, ZNF891, ZNF90, ZNF91, ZNF92, ZNF93, ZNF98, ZNF99, ZNFX1, ZNG1A, ZNG1B, ZNG1C, ZNG1E, ZNG1F, ZNHIT1, ZNHIT2, ZNHIT3,
ZNHIT6, ZNRD2, ZNRF1, ZNRF2, ZNRF3, ZP1, ZP3, ZPBP, ZPBP2, ZPLD1, ZPR1, ZRANB2, ZRANB3, ZRSR2, ZSCAN1, ZSCAN10, ZSCAN12, ZSCAN16, ZSCAN18, ZSCAN2, ZSCAN20, ZSCAN21, ZSCAN22, ZSCAN23, ZSCAN25,
ZSCAN26, ZSCAN29, ZSCAN30, ZSCAN31, ZSCAN32, ZSCAN5A, ZSCAN9, ZSWIM1, ZSWIM2, ZSWIM3, ZSWIM4, ZSWIM5, ZSWIM6, ZSWIM7, ZSWIM8, ZSWIM9, ZUP1, ZW10, ZWILCH, ZWINT, ZXDA, ZXDB, ZXDC, ZYG11A, ZYG11B,
ZYX, ZZEF1, ZZZ3
